# profilin binding

Organism: Homo sapiens
Source: Harmonizome dataset GO Molecular Function Annotations 2015
Set type: molecular function

Interacting selectively and non-covalently with profilin, an actin-binding protein that forms a complex with G-actin and prevents it from polymerizing to form F-actin. (Gene Ontology, GO_0005522)

Genes (8):
- DBN1 (drebrin 1)
- DIAPH1 (diaphanous related formin 1)
- EVL (Enah/Vasp-like)
- FMNL1 (formin like 1)
- PCLO (piccolo presynaptic cytomatrix protein)
- RHOQ (ras homolog family member Q)
- VASP (vasodilator stimulated phosphoprotein)
- WIPF1 (WAS/WASL interacting protein family member 1)

Link: http://amigo.geneontology.org/amigo/term/GO:0005522
